Organism: Mus musculus (genes given as human orthologs)
Source: Harmonizome dataset Allen Brain Atlas Adult Mouse Brain Tissue Gene Expression Profiles
Set type: tissue
Association: gene-tissue associations by differential expression of gene across tissues
Measurement: gene expression by in situ hybridization

High expression (1084):
PABPC4L PTCHD3 RGS2 SPOCK3 CEP162 RPS6KA4 KCNJ2 FYB2 TRIM72 LENG9 UPK3BL1 PDPK1 HTR1B RIC8B RGS20 DZIP1L MED20 ZC3H12D CCNA2 KCTD11 METTL9 MED16 ZNF668 DENND6A E2F5
RMDN1 TOMM70 NUP205 CDHR3 CHRNG ZNF287 SRSF7 MSX2 PHC1 CDC42EP3 HMBS TRIM59 FANCD2OS SPTBN1 MSRB3 MIEF2 OR8I2 DOCK10 RPTN ERICH6 CDK4 TRAIP CRYBG3 RGS9BP DPY19L3
EBNA1BP2 KCNQ5 SELENBP1 ZSWIM5 ARHGAP10 SEC31B LSM11 MB CLCF1 C3orf70 SOX8 TENT2 STK26 REM2 CHMP3 SLC28A3 WFS1 LCA5L VSIG10L LOC101929469 FUT2 SF3B1 HNRNPH3 GRHPR NR2E1
ST8SIA3 ARHGEF9 SPEG SLC25A27 ZNF280C TXNDC16 MAN2B1 SMARCA1 FAM171A1 SPG21 SPTBN4 TEX56P AP5Z1 CCNL1 SH3RF2 SYT6 RAB31 ITGA5 FAM110B BUB1B OPN4 CEP89 PHKA1 ARHGAP23 KCNA4
BCL11B ALG10 AFG1L TPST1 ERGIC2 FGFRL1 MBNL1 AUNIP PTPN5 TPRG1 CACNA2D3 TMTC4 SESN3 RRM2 ANTXR1 SEMA4D PRAM1 RNPEP CHRNA10 TAB3 SLC8B1 ZNF250 GPR19 RUBCN RPS6KA5
SUMO3 CNGA1 TSC2 ACY1 ADCY5 SLFN5 GPKOW GNAL NRIP2 FKBP1A ZFYVE21 DLX6 SLC39A2 CHRNA2 MSL3 RAD18 ACTN1 KDM3A RBBP9 GNB4 XPA VAX1 LZTS3 AP1S1 SLC30A5
TDRD6 TACR1 IPPK C11orf52 CNST S100A6 ZFAT ADORA2A DCLRE1C RFC2 NPHS2 NETO1 MOB1A NAA25 TRERF1 SMAD4 GDPD3 HSF2BP FANCL COL6A1 FLRT3 POLD1 RALBP1 NUDT22 DOCK2
KLHL7 ZSWIM6 FPGS CA13 MAN1A1 B9D1 PPP2R2A CPNE5 RBM28 HDGFL3 CEBPA CNTNAP2 POU3F4 CD209 TEX46 ADSS2 DUSP11 NLRP9 GADL1 INTS14 MRE11 HNRNPM OR6K2 MRTFA ZNF667
GPR146 SH2D5 SLC45A2 USP12 PLEKHA4 RNF8 LTA4H ABCD1 PCNA AKR1C3 ALOX15 GRM3 SUN2 PPAN CA11 SACK1B BRAF ADISSP PPP3CA BEND7 FGF2 WNT2 AKAP8L TINAGL1 SBF2
GPRASP3 CHMP1B AP1AR PDYN CACNG3 SMPD3 CLCA2 BPI EED GSG1L CHKA OR51T1 NOXA1 LRP1B STK33 MAK16 MKI67 DTWD2 ZFP64 DRD1 SYNDIG1L DRC1 SAMD12 ABCC12 PPP1R1B
ATXN7L2 ARL5C ELAPOR1 CCND2 GPR83 BPIFB6 BAZ1A ZNF655 PTBP3 PPP1R21 SNX18 PLEKHA3 GSTM3 PDE10A NEDD9 BBS2 MYT1L MN1 GRM7 POLR3B ALX4 RASD2 TINF2 RAB22A SORBS1
GPR88 ARG2 FBXO22 ZNF773 TRRAP TMEM132C TMEM273 GUCY1A1 TTYH1 RAP2B TMED1 CEBPD RBM27 PPP1R2 GALR2 INF2 CACNG4 GNG10 ZC3H11A TKTL1 CSNK1G1 CEP170 STRN CDK19 EZR
KLHL5 ZNF462 SNIP1 ZNRF4 OR10V1 SYDE1 GPR6 RC3H1 HEXB LLPH TMOD3 GNG7 NAPEPLD CASP6 TESC CRABP1 SIM2 ARL4D GCLC SGCZ FLRT1 NSMCE2 PWWP2B CCNB3 ITGB1BP1
CRHR2 RIIAD1 FAM8A1 DRD2 ZNF189 CEP63 KAT14 AGER CPB2 SERPINA9 SEMA4B GTF3C1 HIRIP3 PDE1C CXADR BANF2 CHMP6 JMY AHRR MATCAP1 THBS3 SPATA13 AKAP1 LIG4 TIFA
TBC1D8 PLCL2 GJB3 TRIM39 LAMA3 TIGD3 PRSS27 CCR2 ATP5MF-PTCD1 FHIP2B APOBEC4 FGFBP1 NUP160 TNFRSF19 LRRC52 WDR11 CCDC9B TEX47 CDC14A GLT6D1 HEATR3 CD2BP2 SNX25 C11orf96 TMEM164
KLHL29 CFAP126 PLEKHH2 CD22 FAAP20 ARHGAP28 SLC35D3 ZIC4 MGAM SH3GL3 EEIG1 PNP PDE11A COQ10B MAP2K1 RPS6KA2 GPRC6A ATP8A1 AZGP1 CYB561D1 ZNF592 UBAC1 PCDHGA9 EPHX2 SOX4
CPSF3 DCHS1 SCMH1 FAM120C ZNF180 JPH4 ZNF593 CD4 CLVS1 RNF34 RPL7L1 GLCE OSER1 NPY2R ADAM17 TRMT61A MAP2 SCX CHRM4 RYR1 PCNP CHUK RGS9 CRELD2 PCDHGA10
ADGRB3 GTF2H3 LZTS1 PMEPA1 PPP1R9A RRAGD ACTR5 AREL1 ARPP19 NR2C2AP GDNF SOFU1 POPDC3 CHTF8 RAPGEF6 SPICE1 POLD3 ZSCAN21 GRIPAP1 MARCHF10 SOWAHA DGAT2 LRIF1 TMEM131L MAK
TAF1A ASH1L OCRL HEY1 CROCC GPRIN3 CENPB LCA5 ZBTB25 STXBP3 FCN1 TAC3 CALB1 ZNF516 DNAJB8 MCMDC2 TBPL2 PRKAR2B RASGEF1B MAPKBP1 SPATA16 EXOSC6 IKZF2 BRAT1 SPN
GATB PPP1CB PCDHA4 TOMM20 VPS51 CSN3 SCP2D1 HJV ZMYM5 MCCC2 TWF1 ZNF383 IRF8 BABAM2 SRM GPANK1 CCDC175 MFSD8 SPATA19 CCDC187 RIPOR2 IL36R RARB MBNL2 PPP2R2D
ZNF524 P2RY12 FFAR3 DCAF13 CHSY3 S1PR3 CSMD3 SHANK3 TCAF1 SPINDOC CLEC12A FAM117B FNDC9 PHTF1 LRP6 TTC8 SLC22A24 ZNF488 TRIM6 KIAA0232 WDR17 TCP1 TTC21A MED11 PTPRN
ZDHHC7 SRRT ZAN TRAT1 CATSPER3 CENPE SERTAD4 BCR ENKUR CDCA4 WNT3A NFRKB KCTD13 P4HA1 CYTIP OSBPL8 CAPS2 ST18 ACTL6B MEIS2 GALNT6 EDN1 MAN2C1 FOXS1 USP13
KCNA5 TMOD1 DENND4A SLC25A53 UBTF SRSF1 TRIP6 TDRP CHRNA9 CA9 BRCA1 APOA1 DGUOK MYO1A AKNAD1 IVNS1ABP THRA DLG4 SFT2D1 ARHGDIB RPGR TTC7A ARAF FAM114A2 TAS2R46
CTNNA3 GADD45G DNAH12 TAS2R4 TMPRSS7 PCDHGB2 CAPN6 DUSP22 SLC12A9 NAA40 PPP1CA CASD1 QSOX2 NCOA5 MNMIP1 MOSPD2 FLVCR2 DGKH EPB41L4B RAB40B MROH9 C14orf180 SERPINE2 ZNF146 LSM10
IRS2 MARK2 SPIDR ALKBH1 KDM3B ERLIN1 S100PBP GAL3ST2 CACNB1 VN1R4 SYS1 PARD3 OR10W1 GTF3A GCNT2 UGT2A3 NHLRC3 ITGAV LINGO3 CBX1 LENG1 ZNF217 CNTNAP3 PSD SFI1
IL18 MCM8 RBM12 CKAP2 HNRNPAB PRRC2C COX15 CACNA1H PCDHGB6 GCDH CIRSR CYB5A LRATD1 MGA LRRC46 ACTRT2 KCNK15 YLPM1 B3GNT2 DGKB WDCP UNC79 INCA1 CTCF MYRF
SRD5A2 CCDC125 DNAI4 RASSF10 STAG2 PGAP1 BNIPL PER1 PCDHGA8 TRPC4 ZNF704 VSIG2 OPRK1 SPATS1 SLMAP IL36A ALDH3B1 UTRN ADAMTS5 TMBIM4 CBR3 BLOC1S1 CD300C PDZD8 RNASET2
KLF2 PKP1 TTLL9 COA8 CPVL SH3GLB2 GADD45B SELENOW EGFR JAK2 BNC1 SRSF11 NPHP1 CCDC181 VPS4B SLC4A11 RARRES2 FAM221A LRCOL1 SYNPR TWNK GRID1 BAIAP2 DBR1 SLC1A7
BCAP29 NFATC2 TDRD7 MCM3AP OTULINL MDH1B SPATA2L CHST4 ELMOD1 TRANK1 CTH MARVELD2 HPCA PLK2 ALAS2 LAMC1 DSTYK FARP1 BAIAP2L2 MGMT SH3KBP1 NSD2 ZSCAN12 SOX2 EFCC1
FTMT CHLSN NFKB1 MINDY4 ICAM1 TLL2 GNGT1 OR51F2 IMMP2L TAFA3 OR13C8 RAPGEF2 BTG3 ECEL1 UBALD1 AKAP11 TCERG1L MIB2 PROM1 CTPS1 NUP93 MED13 OR1L6 TYROBP ARPC1A
DLX4 SMIM14 CDH17 ANKRD45 MRGBP LMNB1 SLF2 DPM1 DYNLT1 FGF9 DHX32 ERC2 BCOR EFHC2 HIKESHI DDX18 NPAS2 SLC35E1 GRIK2 SNX8 SENP8 MAP3K2 MAGEA11 SCN5A DLL1
RXFP2 PDCD6 FOXM1 SAA2-SAA4 ZNRF1 FBXO25 MBIP CA12 NHEJ1 INPPL1 MVP PENK LRRK2 KCNIP2 DPF1 ZNF182 PRR15L GLCCI1 TIMM44 IMP4 MFGE8 TBX19 GABRR2 R3HDML HRAS
TMEFF2 DIAPH1 SLC15A4 GPR155 TNFSF13 MED14 ZBED3 SMARCD1 CYP11A1 ZNF91 C6orf62 OSBP ASTL ITPRIPL1 MTHFD2L LOC101928991 C1QA ANKUB1 CDO1 CFAP100 PLD4 NPTX2 OR8H1 LMCD1 SYTL5
SNAI3 TRIM50 ARHGAP4 KHDRBS1 RAC2 TSLIG3A AEBP2 ZDHHC21 RCC2 WDR37 CNNM4 DMRT1 PIANP ZC3H6 TREM2 SP8 PSTPIP1 ANTXRL C1orf174 LRRTM3 PPP6C NUP35 ZCCHC7 GRK5 ALK
GMPR LRTM1 FXYD5 MICALL1 CUTC MRPL41 AMN SPATA18 SYNGAP1 SNTB1 CTRL SMARCC1 GLYAT TTYH3 ERBIN AKAP3 SYT14 EMSY KRT76 ZMYND10 PDE7B DCX ACER2 CD53 UPK1A
PRKCH PTBP1 CHST1 TCF21 PCDHGA12 PSEN2 HNRNPDL YY1 BLOC1S5 EBF2 BBX ZDHHC14 UPF1 ZBTB43 DLG2 CIAO2A FREY1 SLC40A1 PLD3 ATF7IP GLIPR1L2 B4GALT4 BHLHE23 MPHOSPH9 LMO2
CNPPD1 DEUP1 CPSF4L SMPDL3A SNCAIP REG1A WDFY1 TCTN3 IL1B RBM5 MRPS33 MCTP1 SYT10 CTSE DDOST CAMSAP2 P2RY1 GUCY2D PDE4DIP RAB11FIP2 HSD17B6 MYO1B DRD3 MDGA2 FAM76A
DDX42 FUBP1 POLL GABRA4 CARF KLHDC9 ZDBF2 TAF12 GRIA2 MCM7 CLSPN PICK1 ADCK1 HMGB4 UBP1 ADH5 PTTG1IP DYNLRB2 LRRC19 MICAL3 FOXO3 POLR1G CACNA1E TNS3 ZNF511
CERCAM RASGRP2 PLPP5 KY SRCAP LHFPL4 GABPB2 SHLD2 CEMIP2 RPS6KA3 PRC1 PCDH11X PTGER2 OPA1 EGR4 GAMT NFATC3 DDX52 DMAC1 PCMTD2 C7 ALDH3A1 CBX7 LONRF3 AQP3
NSG2 SP4 CLIP4 GALNT13 GNG5 LCORL CEP68 OR52B4 LRIT2 DDX5 MRNIP WDR4 GP1BB UCMA TMEM266 DTYMK DERL2 PKHD1 CCDC17 ARGLU1 USP42 CLNK ZBTB20 ARHGAP20 PIM1
SLC25A14 SOX6 CERS5 RANBP17 LPL PPP2R5D MRTFB RELN CA1 GABRD ADH4 SPRED1 RASGEF1A EHD2 UBQLN2 LRCH2 TOM1L1 ROBO1 PDE8A PLIN3 AQP2 BPTF RAB8A SLFNL1 CCDC12
CCNC KRABD3 SLC44A1 ADGRL3 PRLHR SREK1 GTSF1 KCTD12 ITM2C TMED7 TJAP1 SPAG11B TSPO2 THOC2 FBXL5 SLC1A3 OXTR NPL SOX11 OGA UTP11 THEM5 P3H3 PPP1R16B TIAL1
OSBPL11 KDM5B TSPOAP1 NAA16 KIF24 ZNF43 FAR1 ZBTB34 PRP4K NUP214 DGKG KIAA0040 AKT2 SLPI NCAPG2 ITGAL RBM12B MRGPRD LINS1 LGALS4 KNL1 THBS4 GAD1 CDC6 CARHSP1
GPC3 POLE RCCD1 NFX1 MAP7 LTBR VWC2L ACVR1C VRK1

Low expression (512):
CLYBL, SLC35F6, OLFM1, LIFR, LPAR5, ACRV1, INA, UCHL5, TRAF3IP3, KLC2, CYB561A3, MFSD6, ZG16, CCR8, KRT27, HECW1, EFCAB7, NUP54, TMEM128, GEMIN4, ST8SIA5, PNLIPRP2, RNPS1, CSNK2B, CCDC71L,
SMYD4, CD34, KCNU1, MAP2K2, GJA8, TMEM150C, ADAMTS19, TMEM9B, ZFP42, CDS2, SLC38A12, ADCY8, IMPA2, RHOJ, BTBD3, COA4, PHYH, DDX59, ELOC, NAA20, KLHDC2, ASF1A, MASTL, OR1J1, RNF185,
TTLL12, PRMT7, DNASE1L1, NRN1, COX6B1, INTS8, IRF9, TM6SF1, USP36, MAST1, MRPL35, RHOC, USP16, FTH1, SACK1H, SNRNP25, CASTOR1, PRKAA2, APBA1, NECTIN1, ITGA7, SEPTIN3, FRMPD1, SLC20A1, ZNF382,
MRPS35, POLR3K, IGSF21, MARCHF2, HAX1, STXBP1, UNC13D, ATL3, OR13D1, PALM2AKAP2, RUSC2, LMBR1L, ZCCHC2, HAPLN4, BAIAP2L1, ZDHHC5, MPL, CSDC2, PRDM5, IFIT1, PIP4P2, KANK2, PPM1G, PEPD, CPTP,
AIMP2, GON4L, COQ6, PFDN4, TRAM2, TNFRSF21, MYADM, CCR9, ZBP1, SH3GL2, ZNF175, PIGX, C1QTNF9B, ANKRD34C, ZFP69, OR52L1, LMAN2, TMCO1, ST3GAL3, CLN3, FMO4, SNAP91, DNAAF2, CPXCR1, NIPBL,
SLC25A36, MCM9, MTFP1, GPR18, C2CD4A, STBD1, SIGLEC9, RB1CC1, FAM174C, PSMC3, RIPOR3, MRPL57, SLBP, LRIT1, GLRX2, ATM, CNOT4, SLC23A2, FDFT1, CNR2, DOCK9, DOCK11, HDHD2, ARHGDIG, TAS1R2,
EIF1AY, ALG1, RAB11FIP5, KLHL42, PDHX, HYAL2, AQP11, FGF5, SP6, SNX11, OR6B1, TTC4, CWF19L2, SYT13, SLC5A1, RNF130, B3GAT3, KATNB1, PIEZO2, GALNT9, NTNG2, HOXC4, ABRA, SZT2, FKTN,
COL5A3, UVSSA, CSTPP1, CASP8, NLRP5, PIGC, EXOG, FLT3, CLDND1, METTL15, DNAJC6, UBE2I, SNX12, TRIR, MARCHF1, SPOPL, DNAJA1, TMEM97, SHOX2, ARHGEF1, STRIP1, NSDHL, TTLL5, CAD, OIP5,
LIMS1, ABHD8, ZFYVE19, ACAD11, BMP5, AMPH, SEC23A, GAS1, KIF1A, MYH3, LYNX1, RXYLT1, PSME3, KRT73, UBXN2A, IDE, DAO, ABHD16B, RIGI, IL2RB, IL11RA, WFIKKN1, NXT2, ADAMTSL2, SRP54,
RGSL1, B3GALT2, DYNC1I1, CRKL, OPTN, MRPL18, CLDN10, RIMS1, ARHGEF37, POLH, ATOSB, LAPTM4A, BID, MEF2B, WIZ, REX1BD, ZUP1, PAICS, RTN4IP1, RFXANK, SPATA20, GPX2, PATZ1, PIP5KL1, ATP6V1A,
SIRT3, PEX10, GNAS, LRRC57, PROC, CCDC136, MED12, LMNA, CCNJ, CDYL2, ZBTB41, PNPLA2, ABCB6, TRMT112, MAPKAPK2, B4GALT5, KCNJ3, RNF41, PPM1L, STMN3, FUNDC1, CENPQ, STK3, THAP1, ARL5A,
GALNT1, ANGPT2, PRELID3B, SLC27A5, RNF222, CCBE1, TNFSF13B, RPP25, USP8, ARMH4, ARL8A, CDK16, TMTC3, KANSL1L, EIF2B4, ZNF585A, SNCB, SNPH, SYP, LOC102723903, CMC2, GZMH, CDS1, MIF, CDC26,
STAT1, STAP2, MANBA, SYNGR1, COIL, FBXO40, SIX6, TMEM208, GNPDA1, NOP53, YWHAH, GK, FETUB, HAUS8, MPP4, CS, DGKQ, STK35, ALOX5, EMC4, ZNF639, HNF4G, STRBP, FBXO16, KCNE4,
C2orf76, P4HA2, ATP6V0A4, ACSS3, CACYBP, PLA2G2C, UBE2Q1, PCDHAC1, PRSS22, PLIN5, SRP68, DDX25, DDX19A, PDE6C, ISM1, PRKAB1, TFRC, RBM41, BCL2A1, ERGIC1, PRNP, B3GNT7, FBRS, ZBTB4, ZNF697,
PSMD2, FHOD3, UTF1, S1PR4, GLRB, NEFH, MSH6, C1GALT1, RTN2, CKMT2, DNM2, CXXC5, CCDC54, SLC25A22, NDUFB5, TBCB, RPS6KB1, MRPL43, MRPS34, PDSS1, GNS, TAS2R40, C12orf42, NKPD1, L2HGDH,
ACSL6, BUD13, PTDSS1, AKR7A2, AZIN2, MTCH2, MINDY3, SPMAP2L, ANKRD9, PDK3, CYB5B, EML4, XKR7, KANK4, CLINT1, GPR137, ZMIZ1, EPHA10, DGKE, NRBP1, NFIL3, ABCA5, MRPL4, CABLES2, PUS10,
CDK14, LY6G5C, TSFM, CXCL16, REEP6, NCKIPSD, GLE1, APOC4, EFR3A, TMEM108, PPM1B, G6PC1, NSMCE1, TRIM25, NR4A2, MRPS22, AMIGO1, BPIFA3, IKBKB, UMODL1, H1-0, HERPUD1, BAZ2A, PCDHB2, H2BC7,
PPA1, ZNF691, HECTD2, SCN1B, MICB, LRMDA, CANT1, VAMP1, GASK1A, NUDT9, FAM163A, CENPU, ATP13A2, TIMD4, TXNRD2, ARRDC2, POLR1C, BCKDK, SMG6, MROH6, SLC27A3, CYP4F8, FBXL9P, CSNK1G3, PKD2L1,
USO1, ZNHIT6, MAST2, WWOX, UQCRHL, ZNF471, HS1BP3, RAB10, MS4A5, UAP1L1, CASKIN1, DHPS, LRRC66, LMOD2, GPR162, IL5, RABEP2, NAT9, ADAM2, STMND1, SATB2, SPRR1A, PITRM1, PAK4, ZBTB24,
ERCC6L, CSNK1D, CDKN3, IDH3A, SPPL2C, AARD, MEX3A, PEX11B, C1QTNF3, TCP11L1, DECR2, OSBPL6, SELENON, CFAP68, ART4, SLC25A20, POFUT4, LASP1, RSPO3, ANKRD13D, TSC22D4, HSD17B12, LRRC59, BCL7B, RAB43,
CISD1, KCNAB3, GLIS3, AP3M1, EML6, ACACA, NYNRIN, IFI35, PRELP, GLS2, APBA2, CAMK2G

Set: Bed nuclei of the stria terminalis, anterior division, oval nucleus
